Compound: TDZD-8
Species: Homo sapiens
Database: DSigDB
Evidence: ChEMBL activity

Targets (1):
- KAT2A (lysine acetyltransferase 2A): Potency 19952.6 nM
